LB1047-RCC
Homo sapiens, Enrichr library DepMap CRISPR GeneDependency CellLines 2023

Set type: genes whose CRISPR knockout reduces the fitness of a cancer cell line
Resource: https://depmap.org/

Genes (697):
ABCA4, ACACA, ACAD9, ACO1, ACSL3, ADAT3, ADH5, ADSS2, AHCYL1, AIFM1, AIP, AK2, AKIRIN1, ALG10B, ALG6, ALG8, ANKRD11, ANKS3, ANTXRL, ARF1, ARHGAP11A, ARHGAP29, ARHGEF3, ARID1B, ARID4B,
ARL10, ARL6IP6, ARMC10, ARMC6, ARPP19, ASCC3, ASH1L, ASNS, ATAD1, ATAD5, ATG9A, ATP10A, ATP23, ATP5MC2, ATP5ME, ATP5PF, ATXN10, ATXN7L3, BARD1, BCAP29, BCAR1, BCDIN3D, BCS1L, BET1, BLTP2,
BMPR1A, BOD1L1, BOLA3, BRAT1, BRD1, BRD2, BRD7, BRI3, BRPF1, BZW1, C17orf58, C17orf75, C18ORF21, C1orf162, C1QBP, C3orf38, C9orf78, CA5A, CACYBP, CAMLG, CAND1, CAPRIN1, CARM1, CBLL1, CCDC12,
CCDC144A, CCDC51, CCDC6, CCDC9, CCND3, CCNT1, CD2BP2, CD3D, CDC25B, CDC42SE1, CDH2, CDK6, CDS2, CENPP, CENPQ, CEP131, CEP290, CEP97, CERS2, CETN3, CFAP97D1, CHD1, CHD8, CIAO2A, CIP2A,
CITED2, CLCC1, CLK2, CLPS, CLPX, CMIP, CNIH1, CNOT2, CNOT7, CNOT9, CNTNAP3B, COA5, COA6, COASY, COG2, COG4, COG5, COG7, COMMD8, COQ2, COQ5, COQ7, COX10, COX4I1, COX5B,
CRAMP1, CRIP3, CRIPT, CRK, CRYGD, CSK, CSNK2A1, CTBP2, CTC1, CTDNEP1, CTSG, CWF19L1, CXADR, CXCL1, CXCL2, CYB5R4, CYC1, CYLD, CYTH1, DAZAP1, DCP2, DCTN1, DDA1, DDRGK1, DDX1,
DEFB108B, DEFB115, DERL2, DET1, DHX35, DIAPH3, DICER1, DLD, DLST, DNAJB6, DNAJC16, DNAJC2, DNLZ, DOLK, DPH1, DPM1, DPM2, DPY30, DRICH1, DROSHA, DSCC1, DSTN, DUSP1, DUXA, E2F3,
EAF1, EARS2, EDC4, EDDM3B, EEF1A1, EEFSEC, EFR3A, EGLN1, EGLN2, EGR2, EIF1AY, EIF4ENIF1, EIF5B, ELAVL1, ELMO2, ELOF1, ENO1, ENSA, EPM2AIP1, ERBB2, ERBB3, ESCO2, EXOC2, EXOC4, EXOC8,
EXT2, F2R, FAF2, FAR2, FBXO42, FCGR1A, FDX1, FEM1B, FERMT2, FLCN, FLII, FNDC8, FOSL1, FOXC2, FOXM1, FUBP1, GATAD2A, GATC, GCSH, GET1, GET4, GGN, GGTLC1, GLMN, GLRX3,
GLRX5, GMNN, GOLT1B, GOSR1, GPAA1, GPATCH1, GPI, GPR139, GRAP, GRSF1, GSK3B, GTF2I, H1-2, H2AC25, H2BC10, H2BC26, HAPLN2, HARS2, HEMK2, HIF1AN, HIGD1A, HIGD2A, HK2, HMBS, HNF1B,
HNRNPA1, HNRNPA1L2, HNRNPA3, HNRNPF, HOXC5, HPF1, HSBP1, HSD17B10, HSF1, HSP90AA1, HSP90AB1, HSPA14, HUS1, IBA57, ICE2, IDH3A, IER3IP1, IGLON5, IGSF9, IMMT, INTS13, INTS14, INTS4, IQCB1, ISYNA1,
ITGAV, ITGB3, ITM2B, JAM2, JMJD6, KAT6A, KAT7, KCNK7, KCTD10, KDM3B, KDM8, KDSR, KGD4, KIAA1143, KLF16, KLF5, KLHL11, KLHL27, KMT2A, KMT2D, KMT5B, KNTC1, KRAS, KRT8, KRTAP21-1,
KRTAP9-6, LAGE3, LAMTOR1, LAMTOR4, LAMTOR5, LCE1B, LCE1F, LCE2C, LCMT1, LEMD2, LENG8, LIAS, LIG1, LIN54, LIPT1, LLPH, LMNA, LMNB1, LRRC37B, LSM14A, LY96, LYPLA2, LYRM2, LYRM7, MAF1,
MAP4K2, MAPK1IP1L, MAPRE1, MARK2, MAST2, MATR3, MBTPS2, MCMBP, MDM2, MEAF6, MED10, MEN1, METTL1, METTL15, METTL17, MGA, MIA2, MICOS10, MIMS1, MIOS, MKRN1, MLX, MMGT1, MPPE1, MPRIP,
MRE11, MRGPRX3, MRPL1, MRPL11, MRPL12, MRPL19, MRPL28, MRPL3, MRPL40, MRPL48, MRPL50, MRPL54, MRPL58, MRPL9, MRPS18B, MRPS25, MRPS28, MRPS35, MRPS6, MRPS7, MRPS9, MTA2, MTIF2, MTMR2, MUC20,
MYBL2, MYCBP, MYO3B, MYRF, NAA30, NAA35, NAA38, NAF1, NARS2, NCKAP1, NCOA6, NCOR1, NDE1, NDUFA1, NDUFA13, NDUFA5, NDUFA6, NDUFA7, NDUFA9, NDUFAF3, NDUFAF4, NDUFB1, NDUFB4, NDUFB6, NDUFB8,
NDUFS1, NDUFS2, NDUFS3, NDUFS7, NDUFV1, NFE2L2, NFU1, NME2, NOSIP, NPEPPS, NPM1, NR2C2AP, NRDC, NSMCE1, NUDCD2, NUP35, NUPR2, NXT1, OLA1, ORC3, OXSM, PABIR1, PACS1, PAK1, PAQR6,
PARD3, PARD6B, PARS2, PAX8, PC, PCM1, PCNP, PDCD5, PDCL, PDE12, PDLIM7, PDSS1, PFKFB3, PGM3, PGP, PHF8, PHIP, PIGB, PIGS, PIGY, PIK3R4, PKN2, PNISR, PNKP, POGZ,
POLG2, POLR1G, POLR2M, POT1, PPA2, PPP4R3A, PPP6C, PPP6R3, PRCC, PRDM10, PRKRIP1, PRODH, PRORP, PRPF39, PRRC2A, PRRC2C, PRUNE1, PSMG1, PSTK, PTBP1, PTCD1, PTGES3, PTK2, PTMS, PTP4A2,
PTPN1, PTRH2, PTTG1, PYURF, RAB10, RAB11A, RAB1A, RAB6A, RAB7A, RAD51B, RALA, RALGAPA1, RANBP1, RAPGEF1, RAPGEF6, RARS2, RBM10, RBM15, RBM18, RBSN, RCBTB2, RCC1L, REG1B, RELA, REM1,
RGP1, RHOT1, RLF, RMI2, RMND1, RMND5A, RNASEK, RNF168, RNF25, RP2, RPE65, RPL13A, RPL15, RPL21, RPL23A, RPL35A, RPL36A, RPL6, RPL7L1, RPP25L, RPS10, RPS2, RPSA, RRAGA, RRAGC,
RRN3, RRP36, RSPH9, RTRAF, RTTN, RWDD4, S100A14, SAMD4B, SBNO2, SCAF1, SCAF11, SCYL1, SDHB, SEC23IP, SEPHS2, SEPSECS, SETD2, SETD5, SFTA2, SHC1, SHLD2, SHOC2, SLC25A26, SLC25A38, SLC25A41,
SLC25A5, SLC25A51, SLC31A1, SLC33A1, SLC35B2, SLC39A9, SLC3A2, SLC44A3, SLC4A7, SMG1, SMIM3, SMS, SMURF2, SNRPD3, SOCS3, SOCS5, SORT1, SOS1, SPAG5, SPINT1, SPRR1B, SPTAN1, SPTLC2, SPTSSA, SSBP1,
SSBP3, SSH1, SSX5, STARD7, STIP1, STK11, STN1, STRIP1, STRN, STRN3, SUCLA2, SUGP2, SUMO2, SUZ12, SYNCRIP, SZRD1, TADA2A, TAF1D, TAPT1, TBC1D10B, TBC1D10C, TBC1D28, TCERG1, TCN1, TEAD1,
TEAD3, TEAD4, TEFM, TEN1, TFG, TGFBRAP1, THAP5, TIGD1, TIMM50, TLN1, TM9SF3, TMEM126B, TMT1A, TNFRSF8, TNP1, TNPO1, TNS3, TNXB, TOMM7, TOR2A, TP53BP1, TP53BP2, TPRKB, TRAF2, TRAF3,
TRAPPC13, TRAPPC2L, TRIM9, TRMT10C, TRMT6, TRMT61A, TRNAU1AP, TROAP, TSEN34, TSLIG3B, TSR3, TTC5, TTC9C, TUBB4B, TWF1, TWNK, TXNRD1, UAP1, UBA5, UBA6, UBC, UBE2D4, UBE2G2, UBE2Q1, UBE2V1,
UCHL5, UFC1, UFL1, UFM1, UGP2, UNC45A, UNC50, UQCR11, UQCRB, UQCRQ, USB1, USP24, UTP14A, UXS1, VCL, VEZF1, VEZT, VOPP1, VPS16, VPS45, VPS4A, VPS52, VPS53, VPS54, VTI1B,
WAC, WAPL, WARS2, WDR36, WDR70, WDR73, WWTR1, XRCC1, XRCC2, XRCC4, YAP1, YIPF5, YTHDF2, YWHAZ, ZC3H13, ZC3H3, ZEB2, ZFP69, ZFX, ZNF217, ZNF511, ZNF658
